CRX
Homo sapiens, miEAA, miRTarBase mature

microRNAs (26):
hsa-let-7a-5p hsa-let-7b-5p hsa-let-7c-5p hsa-let-7d-5p hsa-let-7e-5p hsa-let-7f-5p hsa-let-7g-5p hsa-let-7i-5p hsa-miR-1247-3p hsa-miR-24-3p hsa-miR-3178 hsa-miR-3927-3p hsa-miR-4327 hsa-miR-4451 hsa-miR-4458 hsa-miR-4500 hsa-miR-455-3p hsa-miR-4732-5p hsa-miR-500a-5p hsa-miR-6499-3p hsa-miR-6499-5p hsa-miR-6516-5p hsa-miR-6781-5p hsa-miR-6799-5p hsa-miR-6831-5p
hsa-miR-98-5p
